Organism: Caenorhabditis elegans
Source: WormEnrichr library GO Molecular Function AutoRIF Predicted zscore
Set type: genes predicted for the term from their co-expression with genes already linked to it

Genes (200):
madd-2, daf-19, mnk-1, lron-11, ilcr-1, sea-2, rga-9, egl-19, tpa-1, gpb-1, mig-38, egl-10, shn-1, fkh-7, ckr-2, F46H5.4, cnt-2, lin-59, Y54G2A.26, ctbp-1, dlg-1, nhl-3, tol-1, ddr-2, unc-70,
rig-1, unc-10, nhr-4, klc-2, F09E5.12, syd-2, F33G12.6, apa-2, atgp-1, dep-1, R06C1.6, egl-8, snx-27, wdfy-3, acr-5, aat-3, F25F8.1, dip-2, qui-1, jip-1, mef-2, sipa-1, jnk-1, par-1, plx-1,
DH11.5, sax-3, chd-7, sma-9, C35E7.4, F54C8.6, spv-1, gfrl-1, C24A8.6, plx-2, cls-3, W06H8.6, egl-2, F28E10.1, ncam-1, unc-73, F28C1.3, nsy-1, F26F12.3, ZC443.3, gogo-1, ldb-1, lrk-1, egl-27, cam-1,
lrch-1, zfp-1, elks-1, dgk-3, rga-6, ptl-1, scd-1, rgs-4, zfh-2, hlh-30, bam-2, rgs-6, frm-7, hda-4, C36E8.4, ogt-1, M02E1.1, ZK287.1, gei-8, aex-3, ckk-1, Y64G10A.7, rpi-2, pitp-1, unc-80,
H10E21.5, nurf-1, unc-33, din-1, fln-2, F32B5.7, unc-103, gbb-1, arrd-6, mpz-1, nrx-1, tub-2, miz-1, unc-49, tln-1, daf-1, sup-26, K09F5.6, npr-14, Y39G10AR.11, slo-1, sor-1, twk-2, Y57G11C.18, unc-53,
coh-1, vhp-1, ptp-1, dgk-1, syd-1, rpm-1, cdh-1, let-526, mml-1, daf-4, K10C3.4, unc-2, nhr-88, daf-5, zoo-1, attf-4, unc-79, jph-1, pry-1, cfi-1, bug-1, hlb-1, lrp-2, Y43F8C.3, lin-17,
lit-1, cbp-1, unc-16, spc-1, F10E7.9, F58D5.5, B0198.3, R04E5.8, lin-14, W03G11.4, dys-1, pkn-1, ten-1, unc-44, kpc-1, camt-1, jmjd-3.1, hif-1, myrf-2, dpy-21, anoh-2, cst-2, rbf-1, gpa-7, K02A6.3,
mig-10, nlr-1, unc-13, plc-1, sup-37, jac-1, vab-15, ptp-3, set-16, toca-1, magi-1, zag-1, gpcp-1, ncx-3, fmil-1, unc-51, T04C9.1, atg-2, toe-4, rbc-1, unc-31, syg-1, nhr-46, olrn-1, daf-3

Set: RNA polymerase II transcription factor binding (GO:0001085)
